Organism: Homo sapiens
Source: Harmonizome dataset GO Biological Process Annotations 2025
Set type: biological process
Association: gene-biological process associations from curated gene annotations
Measurement: association by literature curation

Genes (19):
ABCD1, ALOX12, ALOX12B, ALOX15, ALOX15B, ALOXE3, CYP2J2, CYP4A11, CYP4A22, ELOVL1, ELOVL2, ELOVL3, ELOVL5, FADS2, GSTA1, GSTM2, GSTP1, MUSK, PNPLA8

Gene list: linoleic acid metabolic process
The chemical reactions and pathways involving linoleic acid, an unsaturated omega-6 fatty acid that has the molecular formula C18H32O2. (Gene Ontology, GO_0043651)
Link: http://amigo.geneontology.org/amigo/term/GO:0043651
